bZIP50 binding targets (part 2 of 2)
Arabidopsis thaliana, Plant Cistrome DAP-seq (O'Malley et al. 2016)

Family: bZIP
GEO sample: GSM1925804
Assay: DAP-seq on PCR-amplified, unmethylated leaf genomic DNA
Peaks: 18402
Target rule: peak summit from 1,000 bp upstream to 200 bp downstream of the gene start

Genes with a peak near their start, continued:
AT4G15740, AT4G15750, AT4G15830, AT4G15840, AT4G15955, AT4G16040, AT4G16060, AT4G16105, AT4G16140, AT4G16155, AT4G16190, AT4G16240, AT4G16330, AT4G16400, AT4G16410, AT4G16447, AT4G16550, AT4G16630, AT4G16670, AT4G16695, AT4G16748, AT4G16807, AT4G16835, AT4G16855, AT4G16920,
AT4G16930, AT4G17100, AT4G17200, AT4G17215, AT4G17310, AT4G17440, AT4G17540, AT4G17650, AT4G18100, AT4G18205, AT4G18220, AT4G18500, AT4G18501, AT4G18820, AT4G18860, AT4G18920, AT4G18940, AT4G18950, AT4G19080, AT4G19090, AT4G19130, AT4G19140, AT4G19190, AT4G19220, AT4G19270,
AT4G19380, AT4G19390, AT4G19420, AT4G19750, AT4G19760, AT4G19830, AT4G19890, AT4G19900, AT4G19920, AT4G19980, AT4G20000, AT4G20080, AT4G20200, AT4G20250, AT4G20290, AT4G20325, AT4G20350, AT4G20690, AT4G20700, AT4G20760, AT4G20790, AT4G21240, AT4G21260, AT4G21310, AT4G21520,
AT4G21570, AT4G21720, AT4G21740, AT4G21820, AT4G21865, AT4G21920, AT4G21926, AT4G22190, AT4G22233, AT4G22235, AT4G22240, AT4G22250, AT4G22265, AT4G22285, AT4G22290, AT4G22350, AT4G22485, AT4G22592, AT4G22630, AT4G22635, AT4G22870, AT4G23050, AT4G23103, AT4G23420, AT4G23432,
AT4G23500, AT4G23540, AT4G23580, AT4G23620, AT4G23820, AT4G23840, AT4G23880, AT4G23882, AT4G24025, AT4G24030, AT4G24070, AT4G24110, AT4G24160, AT4G24204, AT4G24265, AT4G24290, AT4G24300, AT4G24310, AT4G24380, AT4G24530, AT4G24644, AT4G24710, AT4G24805, AT4G24830, AT4G24840,
AT4G24860, AT4G24920, AT4G25090, AT4G25150, AT4G25180, AT4G25280, AT4G25330, AT4G25620, AT4G25660, AT4G25710, AT4G25719, AT4G25790, AT4G25920, AT4G26095, AT4G26170, AT4G26180, AT4G26240, AT4G26310, AT4G26350, AT4G26410, AT4G26450, AT4G26480, AT4G26490, AT4G26701, AT4G26710,
AT4G26810, AT4G26860, AT4G26980, AT4G27020, AT4G27250, AT4G27270, AT4G27380, AT4G27510, AT4G27850, AT4G27900, AT4G27980, AT4G28000, AT4G28030, AT4G28180, AT4G28230, AT4G28350, AT4G28380, AT4G28405, AT4G28420, AT4G28790, AT4G28800, AT4G28890, AT4G28990, AT4G29000, AT4G29120,
AT4G29200, AT4G29370, AT4G29390, AT4G29400, AT4G29440, AT4G29548, AT4G29590, AT4G29760, AT4G29870, AT4G29890, AT4G29905, AT4G30040, AT4G30330, AT4G30490, AT4G30500, AT4G30540, AT4G30840, AT4G30845, AT4G30910, AT4G30993, AT4G31050, AT4G31170, AT4G31180, AT4G31210, AT4G31240,
AT4G31320, AT4G31330, AT4G31340, AT4G31510, AT4G31810, AT4G31930, AT4G31985, AT4G32050, AT4G32130, AT4G32160, AT4G32240, AT4G32290, AT4G32390, AT4G32480, AT4G32510, AT4G32670, AT4G32700, AT4G32860, AT4G32900, AT4G32960, AT4G32990, AT4G33100, AT4G33150, AT4G33170, AT4G33180,
AT4G33355, AT4G33467, AT4G33490, AT4G33500, AT4G33540, AT4G33560, AT4G33590, AT4G33625, AT4G33770, AT4G33865, AT4G33905, AT4G33930, AT4G33940, AT4G33980, AT4G34090, AT4G34140, AT4G34180, AT4G34215, AT4G34265, AT4G34300, AT4G34330, AT4G34560, AT4G34630, AT4G34690, AT4G34695,
AT4G34840, AT4G35130, AT4G35170, AT4G35320, AT4G35335, AT4G35360, AT4G35380, AT4G35670, AT4G35720, AT4G35850, AT4G36032, AT4G36197, AT4G36210, AT4G36420, AT4G36470, AT4G36515, AT4G36550, AT4G36600, AT4G36635, AT4G36850, AT4G37280, AT4G37380, AT4G37420, AT4G37432, AT4G37480,
AT4G37660, AT4G37700, AT4G37820, AT4G37895, AT4G37920, AT4G38080, AT4G38140, AT4G38150, AT4G38280, AT4G38310, AT4G38370, AT4G38401, AT4G38410, AT4G38480, AT4G38490, AT4G38545, AT4G38552, AT4G38560, AT4G38780, AT4G38790, AT4G38810, AT4G38820, AT4G38890, AT4G39040, AT4G39130,
AT4G39170, AT4G39290, AT4G39300, AT4G39345, AT4G39404, AT4G39420, AT4G39570, AT4G39590, AT4G39610, AT4G39615, AT4G39670, AT4G39700, AT4G39745, AT4G39795, AT4G39838, AT4G39952, AT4G39955, AT4G39985, AT4G40040, AT4G40085, AT59, AT5G01010, AT5G01030, AT5G01070, AT5G01170,
AT5G01175, AT5G01320, AT5G01350, AT5G01460, AT5G01570, AT5G01650, AT5G01740, AT5G01760, AT5G01860, AT5G01880, AT5G01881, AT5G01910, AT5G01940, AT5G01990, AT5G02025, AT5G02090, AT5G02220, AT5G02570, AT5G02580, AT5G02590, AT5G02615, AT5G02811, AT5G02815, AT5G02850, AT5G02860,
AT5G02870, AT5G02890, AT5G02960, AT5G02970, AT5G03010, AT5G03050, AT5G03100, AT5G03310, AT5G03350, AT5G03370, AT5G03400, AT5G03406, AT5G03430, AT5G03480, AT5G03560, AT5G03900, AT5G03905, AT5G03944, AT5G04270, AT5G04440, AT5G04480, AT5G04520, AT5G04610, AT5G04670, AT5G04730,
AT5G04750, AT5G04810, AT5G04885, AT5G04970, AT5G05220, AT5G05230, AT5G05240, AT5G05250, AT5G05300, AT5G05310, AT5G05330, AT5G05360, AT5G05370, AT5G05435, AT5G05510, AT5G05530, AT5G05550, AT5G05720, AT5G05830, AT5G05840, AT5G05910, AT5G05985, AT5G06010, AT5G06043, AT5G06130,
AT5G06180, AT5G06220, AT5G06280, AT5G06480, AT5G06540, AT5G06580, AT5G06590, AT5G06630, AT5G06670, AT5G06700, AT5G06810, AT5G06970, AT5G06980, AT5G07040, AT5G07150, AT5G07160, AT5G07170, AT5G07340, AT5G07570, AT5G07590, AT5G07600, AT5G07610, AT5G07760, AT5G07860, AT5G07870,
AT5G07940, AT5G08055, AT5G08270, AT5G08350, AT5G08391, AT5G08460, AT5G08540, AT5G08560, AT5G08565, AT5G08780, AT5G09370, AT5G09443, AT5G09445, AT5G09560, AT5G09710, AT5G09720, AT5G09760, AT5G09800, AT5G09820, AT5G09830, AT5G09840, AT5G09940, AT5G10050, AT5G10060, AT5G10070,
AT5G10080, AT5G10340, AT5G10580, AT5G10605, AT5G10650, AT5G10690, AT5G10695, AT5G10710, AT5G10730, AT5G10760, AT5G10920, AT5G10980, AT5G10990, AT5G11000, AT5G11280, AT5G11420, AT5G11620, AT5G11640, AT5G11700, AT5G11730, AT5G11770, AT5G11810, AT5G11820, AT5G11850, AT5G11870,
AT5G11930, AT5G11980, AT5G11990, AT5G12040, AT5G12100, AT5G12240, AT5G12300, AT5G12880, AT5G12930, AT5G13310, AT5G13340, AT5G13350, AT5G13470, AT5G13500, AT5G13520, AT5G13760, AT5G13890, AT5G13900, AT5G14011, AT5G14080, AT5G14120, AT5G14390, AT5G14470, AT5G14520, AT5G14530,
AT5G14580, AT5G14680, AT5G14850, AT5G14860, AT5G14970, AT5G14980, AT5G14990, AT5G15030, AT5G15120, AT5G15175, AT5G15220, AT5G15254, AT5G15500, AT5G15510, AT5G15520, AT5G15853, AT5G16120, AT5G16140, AT5G16210, AT5G16285, AT5G16375, AT5G16410, AT5G16420, AT5G16660, AT5G16810,
AT5G16890, AT5G16930, AT5G16940, AT5G16950, AT5G16960, AT5G16980, AT5G17000, AT5G17040, AT5G17070, AT5G17073, AT5G17090, AT5G17110, AT5G17180, AT5G17380, AT5G17660, AT5G17670, AT5G17730, AT5G17740, AT5G17750, AT5G17795, AT5G17847, AT5G17850, AT5G17950, AT5G18140, AT5G18160,
AT5G18180, AT5G18190, AT5G18200, AT5G18210, AT5G18450, AT5G18630, AT5G18740, AT5G18790, AT5G19050, AT5G19060, AT5G19070, AT5G19151, AT5G19230, AT5G19390, AT5G19680, AT5G19700, AT5G19729, AT5G19740, AT5G19800, AT5G19840, AT5G19860, AT5G19900, AT5G19930, AT5G19940, AT5G19950,
AT5G19960, AT5G20130, AT5G20165, AT5G20200, AT5G20220, AT5G20370, AT5G20580, AT5G20640, AT5G20660, AT5G20670, AT5G20736, AT5G20790, AT5G21005, AT5G21125, AT5G21222, AT5G21940, AT5G22070, AT5G22120, AT5G22140, AT5G22150, AT5G22190, AT5G22200, AT5G22210, AT5G22280, AT5G22450,
AT5G22460, AT5G22490, AT5G22788, AT5G22794, AT5G23180, AT5G23330, AT5G23350, AT5G23405, AT5G23470, AT5G23490, AT5G23640, AT5G23650, AT5G23890, AT5G24000, AT5G24040, AT5G24155, AT5G24210, AT5G24340, AT5G24355, AT5G24460, AT5G24490, AT5G24500, AT5G24580, AT5G24640, AT5G24690,
AT5G24810, AT5G24820, AT5G25070, AT5G25080, AT5G25102, AT5G25280, AT5G25340, AT5G25530, AT5G25550, AT5G25570, AT5G25600, AT5G25640, AT5G25750, AT5G25840, AT5G26060, AT5G26070, AT5G26100, AT5G26110, AT5G26114, AT5G26270, AT5G26600, AT5G26620, AT5G26630, AT5G26790, AT5G26840,
AT5G26890, AT5G26990, AT5G27170, AT5G27290, AT5G27390, AT5G27400, AT5G27410, AT5G27460, AT5G27470, AT5G27490, AT5G27510, AT5G27710, AT5G27860, AT5G27950, AT5G27967, AT5G28060, AT5G28463, AT5G28590, AT5G28615, AT5G28730, AT5G28750, AT5G28820, AT5G28821, AT5G28920, AT5G29807,
AT5G30495, AT5G32440, AT5G32470, AT5G32597, AT5G34870, AT5G34882, AT5G35100, AT5G35110, AT5G35290, AT5G35300, AT5G35320, AT5G35380, AT5G35570, AT5G35604, AT5G35631, AT5G35640, AT5G35660, AT5G35690, AT5G35695, AT5G35732, AT5G35910, AT5G36160, AT5G36210, AT5G36900, AT5G37310,
AT5G37340, AT5G37350, AT5G37430, AT5G37540, AT5G37570, AT5G37710, AT5G37980, AT5G38000, AT5G38170, AT5G38195, AT5G38200, AT5G38212, AT5G38460, AT5G38500, AT5G38520, AT5G38590, AT5G38820, AT5G38850, AT5G38890, AT5G38990, AT5G39240, AT5G39350, AT5G39470, AT5G39535, AT5G39560,
AT5G39570, AT5G39730, AT5G39770, AT5G39970, AT5G40090, AT5G40100, AT5G40190, AT5G40320, AT5G40500, AT5G40570, AT5G40630, AT5G40660, AT5G40670, AT5G40945, AT5G40970, AT5G41130, AT5G41265, AT5G41280, AT5G41430, AT5G41590, AT5G41850, AT5G41860, AT5G41890, AT5G42060, AT5G42092,
AT5G42290, AT5G42320, AT5G42430, AT5G42440, AT5G42500, AT5G42510, AT5G42570, AT5G42591, AT5G42635, AT5G42655, AT5G42680, AT5G42765, AT5G42770, AT5G42850, AT5G42895, AT5G42957, AT5G42960, AT5G43211, AT5G43245, AT5G43310, AT5G43530, AT5G43535, AT5G43540, AT5G43550, AT5G43770,
AT5G43790, AT5G44000, AT5G44080, AT5G44170, AT5G44306, AT5G44320, AT5G44330, AT5G44400, AT5G44410, AT5G44440, AT5G44450, AT5G44540, AT5G44568, AT5G44569, AT5G44760, AT5G45060, AT5G45180, AT5G45200, AT5G45210, AT5G45240, AT5G45440, AT5G45573, AT5G45590, AT5G45630, AT5G45690,
AT5G45700, AT5G45880, AT5G46020, AT5G46295, AT5G46380, AT5G46390, AT5G46595, AT5G46915, AT5G46920, AT5G47030, AT5G47180, AT5G47190, AT5G47210, AT5G47229, AT5G47360, AT5G47420, AT5G47430, AT5G47435, AT5G47480, AT5G47490, AT5G47550, AT5G47590, AT5G47610, AT5G48370, AT5G48550,
AT5G48690, AT5G48760, AT5G48780, AT5G49110, AT5G49138, AT5G49250, AT5G49400, AT5G49525, AT5G49540, AT5G49555, AT5G49560, AT5G49700, AT5G49860, AT5G49945, AT5G49990, AT5G50170, AT5G50230, AT5G50360, AT5G50361, AT5G50460, AT5G50970, AT5G51110, AT5G51300, AT5G51310, AT5G51380,
AT5G51440, AT5G51520, AT5G51770, AT5G51830, AT5G51900, AT5G51920, AT5G52140, AT5G52160, AT5G52220, AT5G52410, AT5G52430, AT5G52547, AT5G52750, AT5G52780, AT5G52815, AT5G52930, AT5G52950, AT5G52960, AT5G53270, AT5G53340, AT5G53440, AT5G53490, AT5G53635, AT5G53750, AT5G53930,
AT5G53960, AT5G54000, AT5G54090, AT5G54200, AT5G54320, AT5G54530, AT5G54540, AT5G54660, AT5G54860, AT5G54865, AT5G54870, AT5G54910, AT5G54920, AT5G54970, AT5G54980, AT5G55045, AT5G55132, AT5G55135, AT5G55140, AT5G55180, AT5G55210, AT5G55220, AT5G55290, AT5G55350, AT5G55370,
AT5G55380, AT5G55460, AT5G55565, AT5G55570, AT5G55580, AT5G55670, AT5G55720, AT5G55840, AT5G55855, AT5G55950, AT5G56020, AT5G56120, AT5G56140, AT5G56190, AT5G56800, AT5G56840, AT5G56900, AT5G57010, AT5G57100, AT5G57230, AT5G57370, AT5G57567, AT5G57610, AT5G57625, AT5G57650,
AT5G57655, AT5G57670, AT5G57790, AT5G57887, AT5G58000, AT5G58005, AT5G58020, AT5G58030, AT5G58150, AT5G58160, AT5G58280, AT5G58390, AT5G58480, AT5G58575, AT5G58620, AT5G58990, AT5G59070, AT5G59230, AT5G59480, AT5G59740, AT5G59770, AT5G59960, AT5G59990, AT5G60000, AT5G60010,
AT5G60060, AT5G60080, AT5G60250, AT5G60400, AT5G60570, AT5G60610, AT5G60615, AT5G60720, AT5G60730, AT5G60990, AT5G61040, AT5G61400, AT5G61510, AT5G61820, AT5G61830, AT5G61865, AT5G61910, AT5G62130, AT5G62200, AT5G62330, AT5G62420, AT5G62760, AT5G62770, AT5G62820, AT5G62840,
AT5G62865, AT5G63000, AT5G63080, AT5G63085, AT5G63195, AT5G63200, AT5G63290, AT5G63300, AT5G63380, AT5G63460, AT5G63480, AT5G63700, AT5G63940, AT5G64090, AT5G64170, AT5G64180, AT5G64220, AT5G64230, AT5G64430, AT5G64480, AT5G64490, AT5G64500, AT5G64540, AT5G64640, AT5G64730,
AT5G64816, AT5G64850, AT5G64910, AT5G65040, AT5G65120, AT5G65130, AT5G65205, AT5G65260, AT5G65300, AT5G65370, AT5G65440, AT5G65490, AT5G65495, AT5G65575, AT5G65615, AT5G65820, AT5G65925, AT5G66050, AT5G66070, AT5G66120, AT5G66220, AT5G66230, AT5G66260, AT5G66270, AT5G66290,
AT5G66330, AT5G66340, AT5G66470, AT5G66480, AT5G66580, AT5G66631, AT5G66650, AT5G66740, AT5G66770, AT5G66780, AT5G66790, AT5G66840, AT5G66860, AT5G66910, AT5G66960, AT5G67010, AT5G67020, AT5G67090, AT5G67120, AT5G67130, AT5G67140, AT5G67220, AT5G67350, AT5G67410, AT5G67510,
AT5G67640, ATAB2, ATAF1, ATAF2, ATARCA, ATATH8, ATB' GAMMA, ATCHX13, ATE1, ATECP31, ATG18B, ATG6, ATG8B, ATG8E, ATG8F, ATGSTF13, ATH13, ATH9, ATHM3, ATK1, ATK3, ATKDSA2, ATL43, ATL5, ATLP-1,
ATMAP65-6, AtMT4b, AtNug2, ATOEP16-2, ATPMEPCRC, ATPXG2, ATR1, ATRAD17, ATRER1A, ATS, ATS1, ATS3, AtS40-3, ATS9, ATSAC1B, ATSDI1, ATSPO11-1, ATSYP24, ATTPPA, ATTRX4, ATU2AF65A, ATXR6, ATZW10, AUF1, AUF2,
AUG5, AUG6, AXS1, AXS2, B160, BAG2, BAK1, BAM2, BAM7, BAP2, BBD1, BBX10, BBX12, BBX16, BBX27, BBX28, BBX32, BEE2, BEH1, BETA-OHASE 1, BETA-UP, BGAL14, BGAL7, BGLU25, BGLU36,
BGLU4, BGLU40, BGLU43, BGLU44, bHLH071, BHLH92, BIM2, BIOF, BMY2, BMY3, BOA, BOR4, BPM1, BPM2, BPM4, BPM5, BRM, BRX, BRXL1, BRXL4, BSK1, BSK10, BSK11, BSK3, BTF3,
BTI3, BTR1L, BTS, BUB3.1, BXL3, bZIP, BZIP24, BZIP25, BZIP27, bZIP42, bZIP48, bZIP75, c-NAD-MDH1, C/VIF1, CAD1, CAF1b, CAM3, CAN, CAT2, CAT5, CAT6, CAT9, CBF1, CBF4, CBL1,
CBSX4, CCB3, CCC1, CCD7, CCP2, CCP3, CCR1, CCR2, CCR3, CDF2, CDKE;1, CDPK6, CDSP32, CDT1B, CEJ1, CEL2, CENP-C, CER1, CFIM-25, CHI, CHLI1, CHR1, CHR18, CHR4, CHX14,
CHX16, CIB22, CID6, CINV1, CIPK12, CIPK15, CIPK16, CIPK18, CKA1, CKA2, CKA3, ckl4, CKS, CKX5, CLE10, CLE27, CLE42, CLE9, CLH1, CLPB4, CLPP5, CLPP6, CLPR4, CLPX, CLT1,
CLT2, CLUB, CM1, CML37, CMT2, CNGC16, CNGC18, CNGC7, CNX1, CNX3, CNX7, COBL1, COP1, COP9, COPT1, COPT2, COQ3, COR27, CP1, CP12-1, CP12-3, CPD, CPFTSY, CPI1, CPISCA,
CPK15, CPK30, CPK7, CPL3, CPL5, Cpn60alpha2, CPNIFS, CPR5, CPSRP54, CRA1, CRK26, CRK27, CRK3, CRK36, CRN, CRR2, CRR21, CRR22, CRR3, CRSH, CRT1a, CRT1b, CRT3, CRU3, CRY3,
CSDP1, CSLB02, CSLD1, CSLE1, CSLG3, CSN6A, CSP3, CTF18, CTF7, CUE1, CW7, CXE20, CXIP2, CXIP4, CYCD1;1, CYCD3;1, CYCD7;1, CYCP4;3, CYP704B1, CYP705A20, CYP705A28, CYP709B2, CYP714A2, CYP71A13, CYP71A15,
CYP71A23, CYP71A25, CYP71A28, CYP722A1, CYP72A10, CYP76C1, CYP77A6, CYP79F2, CYP81D11, CYP81F3, CYP81K1, CYP89A3, CYP89A5, CYP97A3, CYS2, CYSA, CYSD1, CYTC6A, D2HGDH, DAC, DAL1, DBP1, DCAF1, DCF, DCL2,
DCP5-L, DDB1A, ddf2, DEAR2, DEG4, DEG8, DEG9, DER1, DER2.1, DES-1-LIKE, DET1, DET3, DFB, DFO, DGD1, DGK2, DGR2, DHAR2, DHDPS1, DHS2, DIN4, DJ1A, DJ1B, DL1E, DMC1,
DMP7, DMR6, DOF4.7, DOGT1, DOR, DPA4, DPE2, DR4, DREB26, DREB2A, DRP3A, DRT112, DSPTP1, DTA4, DUF2, DUF6, DWF5, DYT1, EB1C, EBF1, EBS1, EBS5, EC1.2, EC1.3, EC1.4,
EC1.5, ECA4, ECHIA, ECHID, ECP63, EDA10, EDA4, EDA41, EDA8, EDA9, EDL3, EDM2, EDR2, EDS1, EGY2, EGY3, EIF2, EIF3G1, EIF3K, EIF4A-III, EIF4A1, eIF6B, EIP9, ELC, ELC-Like,
ELF4, ELF4-L4, ELF5A-1, ELF7, ELF9, EMB1006, emb1067, EMB1290, emb1473, emb1513, EMB2024, emb2204, EMB2271, emb2411, EMB2421, EMB2453, EMB2654, EMB269, EMB2719, emb2731, emb2737, emb2742, EMB2754, EMB2757, EMB2769,
EMB2771, EMB2795, EMB2813, EMB3101, EMB3103, EMB3120, EMB3129, EMB3136, EMF1, ENDO5, ENGase85B, ENO1, ENODL16, ENODL18, ENODL22, ENODL7, EPC1, ER, ERA1, ERD2, ERF-1, ERF10, ERF110, ERF12, ERF15,
ERF2, ERS, ETFBETA, ETFQO, ETG1, ETP1, EULS3, EX1, EXL3, EXL6, EXL7, EXLA1, EXLA2, EXLA3, EXO84B, EXP3, EXPA16, EXPA18, EXPA2, EXPA20, EXPA21, EXPA24, EXPA7, EXPA9, EXPB6,
EXT10, EYE, FACE2, FAD6, FADA, FAP3, FAS2, FASS, FBA2, FBH2, FBS1, FBS2, FC2, FCLY, FD1, FdC2, FDM2, FDM5, FER2, FER3, FER4, Fes1C, FEY, FEZ, FH6,
FHY1, FIM1, FIM5, FIP1, FIP2, FIS1B, FKD1, FKF1, FLA1, FLA10, FLA12, FLA13, FLA14, FLA20, FLA8, FLR1, FMO, FNR2, FOLB2, FPS1, FRA3, FRD3, FRL2, FRO3, FRO7,
FRS3, FRS6, FT1, FTRA1, ftsh10, FTSH11, FUS9, FUT3, FZF, FZL, FZR3, G6PD3, G6PD4, GA2, GA3OX2, GA3OX3, GA3OX4, GALS2, GAMMA CA1, GAMMA CA2, GAMMA-H2AX, GAMMA-VPE, GAMT1, GAMT2, GAPCP-1,
GAS41, GATA10, GATA12, GATA15, GATA19, GATL3, GAUT3, GBF2, GBF3, GC5, GCN2, GDAP1, GDI, GDPD2, GDU1, GEA6, GER1, GG1, GGH3, GGT4, GH3.1, GH3.3, GH3.9, GH9A3, GH9B11,
GH9B13, GH9B16, GH9B18, GH9B7, GI, GIK, GILP, GLDP2, GLIP6, GLN1;5, GLOX1, GLP5, GLR3.6, GLYI4, GLYI8, GMI1, GNA1, GolS1, GolS10, GolS5, GolS6, GolS7, GOX3, GPAT9, GPP1,
GPS1, GPX6, GR, GR-RBP6, GRF5, GRF8, GRL, GRP17, GRP19, GRP20, GRP23, GRP2B, GRP7, GRX480, GRXS13, GS1, GSA1, GSA2, GSTF8, GSTU1, GSTU18, GSTU22, GSTU7, GTE2, GTE3,
GulLO1, GulLO3, GUN1, GUN4, GUT1, GUT2, HAC2, HAC5, HAE, HAG1, HAI1, HAI2, HAM2, HAOX2, HAP6, HB-3, HB-7, HB26, HB28, HBT, HCC2, HCEF1, HCF136, HCF153, HCF244,
HD1, HD2B, HDA08, HDA6, HDA9, hemb2, HEME2, HGL1, HGO, HHP5, HIP1, HIR2, HIS1-3, HISN5B, HIT3, HK5, HMGB1, HMGB5, HOG1, HOL3, HOS10, HOS15, HPL1, HPR, HPR3,
HRD, HSA32, HSD6, HSF3, HSFA3, HSFB4, HSL1, HSP17.6A, Hsp89.1, HUA1, HUB1, HVA22K, HXK2, HXK3, HYR1, IAA16, IAA19, IAA20, IAA28, IAA5, IAGLU, IAR4, IBM1, IBR3, ICDH,
ICK5, ICU2, IDD5, IDH-IV, IDH-V, IGMT5, ILL2, IMD2, IMPA-1, IMPA-6, IMPA-7, IMPA-8, IMPA-9, IMPL2, INDH, INO, INO80, INP1, IPP1, IPT2, IPT6, IQD13, IQD22, IREG1, IRX14-L,
ISI1, ISU1, ISU2, ITPK1, IWS1, JAC1, JAZ3, JLO, JMJD5, JR1, JRG21, KAI2, KASI, KCO1, KCO2, KCO3, KCR1, KCS3, KCS7, KEA1, KINESIN-12B, KLCR1, KNAT4, KNAT5, KNATM,
KOR2, KRP2, KRP6, KTF1, KUP5, LAC16, LACS6, LACS9, LARP1b, LAS, LAX1, LAZ5, LBA1, LBD1, LBD11, LBD18, LBD20, LBD31, LBD37, LBD4, LCAT3, LCB1, LCV2, LDA, LEA,
LEA4-5, LEA7, LEC2, LECRKA4.3, LEW1, LFY, LGO, LHB1B1, LHB1B2, LHCA4, Lhca5, LHCB2.2, LHCB2.3, LHCB6, LHT7, LHY, LIL3:1, LOG5, LON4, LOV1, LOX6, LPA1, LPA3, LPA66, LPAT5,
LPP2, LPPgamma, LpxK, LRL3, LSH3, LSH5, LSH7, LSH9, LSU1, LSU3, LSU4, LTI78, LTO1, LTP12, LTP6, LTPG1, LTPG2, LUL3, LUL4, LURP1, LWD2, LYK4, LYK5, MAC5A, MAC5B,
MAKR1, MAN7, MAP1B, MAPKKK17, MAPKKK18, MAPKKK6, MAPKKK7, MAX2, MBD4, MBD6, MBD7, MBD8, MBD9, MC4, MC5, MC7, MC8, MCCA, MCM4, MEB1, MED10A, MED22B, MED8, MEE15, MEE18,
MEE20, MEE3, MEE32, MEE40, MEE44, MEE50, MEE60, MEE62, MEE65, MEE66, MEF18, MEF20, MEO, MES16, MES6, MES9, MFDX2, MFP2, MGE1, MGH3, MGL, MGP3, MGT1, MGT7, Mik,
MIOX1, MIPS1, MIPS2, MIPS3, MIR156h, MIR157d, MIR158a, MIR158b, MIR159a, MIR160a, MIR164a, MIR164b, MIR164c, MIR166c, MIR166f, MIR172b, MIR390a, MIR391, MIR396b, MIR404, MIR405a, MIR416, MIR419, MIR420, MIR824,
MIR825, MIR863, MK, MKK10, MKK5, MKK7, MKP2, MLO8, MLP165, MLP328, MMZ2, MNS1, MNS2, MOP10, MORF3, MORF9, MOS6, MOT2, MPK12, MPK15, MPK2, MPK20, MPPalpha, MRL1, MRL7-L,
MRPL11, MS3, MS5, MSBP1, MSH4, MSI3, MSRB2, MT1B, MTA, mtLPD1, mtLPD2, MTO2, MUB4, MUR1, MUR3, MURE, MYB1, MYB101, MYB105, MYB12, MYB30, MYB3R-3, MYB3R2, MYB43, MYB5,
MYB61, MYB97, MYC3, NAC004, NAC006, NAC012, NAC014, NAC025, NAC032, NAC047, NAC065, NAC076, NAC083, NAC089, NAC090, NAC102, NAC105, NACA2, NAD-ME1, NADP-ME4, NAF1, NAGK, NAKR3, NAP12, NAS2,
NAT12, NCBP, NDA1, NDB3, NdhO, NdhT, NDT1, NDT2, NEET, NET1C, NET2B, NF-YA5, NF-YB11, NF-YB3, NF-YB5, NF-YB6, NF-YC1, NF-YC10, NF-YC13, NF-YC4, NF-YC6, NF-YC7, NF-YC9, NFXL2, NHD1,
NHL25, NHX3, NHX6, NIC3, NIMIN-2, NIMIN-3, NIMIN1, NIP1;2, NIP2, NIR1, NMD3, NMT1, NOP56, NOXY2, NOXY38, NP1, NPC2, NPL41, NPQ1, NPR3, NPR4, NPX1, NRAMP3, NRP2, NRPB11,
NRPB2, NTL8, NTMC2T5.1, NTRA, NTRB, NTRC, NUDT10, NUDT12, NUDT18, NUDT2, NUDT22, NUDT9, NUDX14, NUDX26, NYE1, OASA1, OEP16-1, OEP37, OEP6, OFP11, OFP16, OFP6, OGG1, OLEO1, OLEO4,
OMTF3, OPCL1, OPR1, OPR2, OPT2, OPT3, ORA47, ORA59, ORC1B, ORC4, ORC6, ORG1, ORP1A, ORP1C, OSM34, OTC, OTLD1, OTP81, OTP85, OTP87, OVA4, OVA5, P1R3, p24beta2, P40,
P5CS1, PAB7, PABN1, PAC, PAL1, PAL3, PANC, PAO1, PAP15, PAP24, PAP29, PAPS2, PAR1, PAR2, PARC6, PARP1, PATL1, PBA1, PBCP, pBRP2, PBS2, PC1, PCAP1, PCL1, PCME,
PCN, PCR1, PCR11, PD1, PDC3, PDCB5, PDE320, PDE327, PDE331, PDF1.5, PDIL1-1, PDIL1-4, PDIL1-6, PDIL2-2, PDIL5-1, PDR2, PDV1, PDV2, PECT1, PEPC1, PERK11, PERK14, PERK15, PERK6, PERK7,
PES2, PETE1, PEX1, PEX11C, PEX12, PEX5, PFC1, PFD5, PFD6, PFI, PFK3, PFL, PFN2, PGAZAT, PGGT-I, PGL34, PGLCT, PGLP2, PGPS2, PGR3, PGR5, PGSIP8, PHB, PHB1, PHB4,
PHE1, PHO2, PHOS32, PHS1, PHT1;3, PHT1;7, PHT1;9, PHT2;1, PHT3;3, PHT4;2, PHYD, PID, PIE1, PIMT1, PIMT2, PIN4, PIN5, PIN7, PIP5K4, PIP5K6, PIPK10, PIRL6, PIRL7, PLAT2, PLC4,
PLC5, PLDALPHA2, PLDP2, PLIM2a, PLIM2b, PLL3, PLP3a, PLP3b, PLPB, PLS, Plsp2A, PMAT1, PMAT2, PMD2, PMDH1, PME1, PMEPCRF, PMI2, PMP, PMSR4, PNC2, PnsB1, PnsL1, POD1, POLD3,
POM1, PP2-A1, PP2-A15, PP2-A8, PP2-B1, PP2AA2, PP2C5, PP2CA, PPa2, PPa5, PPC1, PPI1, PPR2, PPR336, PPX1, PR-1-LIKE, PR1, PRA1.A2, PRA1.A3, PRA1.B2, PRA1.B3, PRA1.B4, PRA1.E, PRA1.F1, PRA8,
PREP2, PRF4, PRF5, PrfB3, PRK1, PRMT10, PRMT1A, PRMT4B, PRMT7, PRN, PRP2, PRP39-2, PRPL28, PRR3, PRR7, PRR9, PRS, PSAD-2, PSAE-1, PSAE-2, PSAL, PSAN, PSAO, PSB27, PSB28,
PSBO2, PSBP-1, PSBQ-2, PSBQA, PSBW, PSBX, PSD2, PSI-P, PSK2, PSKR1, PSRP3/1, PSY1, PTAC12, PTAC18, PTAC2, PTAC3, PUB14, PUB18, PUB26, PUB29, PUM13, PUM18, PUM20, PUM22, PUM23,
PUMP1, PUP10, PUP15, PUR ALPHA-1, PUR5, PWP2, PYE, PYL13, PYL5, PYL7, PYR4, PYR6, PYRB, QC, QQS, RA-5, RAB11c, RAB18, RAB1A, RAB1C, RAB28, RAB7B, RABA2b, RABA4a, RABA4B,
RABA4C, RABC2A, RAC2, RACK1C_AT, RAD23C, RAD52-2, RAD54, RAD9, RALF1, RALFL17, RALFL22, RALFL32, RANGAP1, RAP2.11, RAP2.7, RARE1, RAS1, RBCS3B, RBE, RBL, RBL10, RBL15, RBL5, RBL6, RBP45A,
RBP45B, RBP47A, RBR1, RCI3, RDM1, RDR1, RDUF1, RECA2, RECQ4A, REF4, REN1, REP, RFI2, RFL1, RFNR2, RGTB2, RGXT1, RH1, RHA2A, RHA2B, RHD1, RHD4, RHL2, RHS8, RIBA2,
RIBA3, RIC3, RIC7, RIPK, RKP, RLK, RLK902, RLP1, RLP22, RLP24, RLP51, RLP52, RLP55, RLP57, RMA3, RNS2, RNS3, ROH1, ROP9, ROPGEF1, ROPGEF12, ROPGEF4, RPA2, RPB5E, RPC14,
RPD1, RPL, RPL10B, RPL12-A, RPL12-C, RPL27, RPL27AB, RPL3P, RPM1, RPS10, RPS17, RPS19, RPS2, RPS4, RPT5A, RPT5B, RR14, RRP41, RRS1, RS2Z32, RS31a, RS40, RSW10, RTFL17, RTFL6,
RTFL8, RTNLB13, RUS1, RUS5, RUS6, RWA4, SAB, SAG101, SAH7, SAP, SAR1B, SARA1A, SBPASE, SCA3, SCAMP2, SCAMP3, SCAMP5, SCAR2, SCC3, SCO2, SCP2, scpl23, scpl28, SCPL45, SCPL51,
SCRL1, SD1-29, SDC, SDD1, SDG14, SDH2-3, SDH4, SDIR1, SDR3, SDR5, SDRB, SEC22, SEC61 BETA, SECE1, SEN1, SEN2, SEOR1, SEP1, SERAT1;1, SERAT2;1, SERPIN1, SESA1, SESA2, SESA3, SESA4,
SESA5, SETH1, SETH2, SFH12, SFR2, SGR9, SHD, SHL1, SHV3, SIB1, SIB2, SIEL, SIG4, SIGC, SIGF, SIP1, SIP3, SIRANBP, SK13, SK16, SK18, SK19, SK5, SKIP4, SKIP5,
SKIP6, sks10, sks9, SLK1, SLK2, SLO2, SLT1, smB, SmD3, SMO1-2, SMO2-1, SMT1, SNF7.1, SNM1, SNOR37-2, SNRK2.3, SNRK2.4, SOBER1, SOBIR1, SOL1, SOT18, SP1L4, SPA1, SPDS1, SPHK1,
SPHK2, SPK1, SPL7, SPL8, SPPA, SPPL1, SPPL2, SPPL3, SPS2, SPT42, SPY, SQE2, SQE6, SQP1, SQS1, SR34b, SR45a, SRF2, SRF3, SRP3, SRS, SRS2, SRS4, SRX, SSP5,
ST2B, STM, STO, STP12, STP14, STR18, STY17, STY8, SULA, SULTR3;1, SULTR3;4, SULTR4;1, SUMO5, SUO, SUR1, SUT4, SUVH1, SUVH3, SUVH7, SVL4, SVR1, SVR3, SWEETIE, SWI3C, SYN1,
SYN2, SYP121, SYP41, SYP61, TAC1, TAF11b, TAF14, TAF15b, TAR1, TAS1A, TAS1B, TAS3, TAT3, TAT7, TBL13, TBL19, TBL22, TBL30, TBL32, TBL37, TBL42, TBL45, TBL9, TBP1, TCP17,
TDF1, TDT, TED3, TEM1, TET14, TET16, TEX1, TGA4, TGA7, TGG1, TGG3, THA1, THA2, THI2.1, THIC, Tic20-I, Tic20-II, TIC21, Tic22-III, Tic22-IV, TIC55-II, TIF3B1, TIL, TIL2, TIM,
TIM10, TIM17-1, TIM44-1, TIM9, TIN1, TKL, TLP8, TMM, TMN1, TOC1, TOC132, TOC64-III, TOC64-V, TOC75-III, TOM40, TOM5, TOM7-2, TOP3A, TOZ, TPK4, TPPG, TPR2, TPR6, TPR7, TPS7,
TRFL3, TRFL4, TRFL7, TRFL8, TRM31, TRN1, TROL, TRP1, TRS120, TRX z, TRX-M4, TRX1, TRZ3, TSB1, TSC10A, TSC10B, TSF, TSK, TSO1, TT5, TT7, TTA2, TTG1, TTL, TTL4,
TTN1, TTR1, TUB1, TYRDC, U1A, U3D, U60.1F, UBA1, UBC18, UBC28, UBC32, UBP11, UBP1B, UBP24, UBP26, UBP7, UBP8, UBQ4, UCH1, UCNL, UCP2, UCP3, UGD2, UGE1, UGLYAH,
UGT71B6, UGT71B8, UGT71C2, UGT71C4, UGT72B3, UGT72E1, UGT72E2, UGT72E3, UGT73B1, UGT73B3, UGT73B4, UGT73B5, UGT74D1, UGT74E2, UGT74F1, UGT75B1, UGT76B1, UGT78D2, UGT78D3, UGT84B2, UGT85A1, UGT85A3, UGT85A4, UGT85A7, UGT87A2,
UGT88A1, UKL3, UMAMIT10, UMAMIT2, UMAMIT22, UMAMIT27, UMAMIT3, UMAMIT34, UMAMIT36, UMAMIT37, UMAMIT7, UNE11, UNE12, UNE18, UNE4, UNE5, UPF3, UPL1, UPL6, UPL7, URE, UREG, URH1, UTR1, UTR3,
UTr7, UVH3, UVR3, VAB1, VAD1, VAMP711, VAMP712, VAP27-1, VAR3, VAT1, VCS, VHA-A2, VIIIB, VIM5, VIP3, VIT1, VMA10, VPS24.1, VSR1, WAKL2, WAKL4, WAV2, WAVE2, WAVH2, WDR5a,
WIT2, WLIM2a, WLIM2b, WNK6, WOX10, WOX11, WOX4, WOX5, WPP3, WRKY26, WRKY27, WRKY31, WRKY35, WRKY46, WRKY47, WRKY51, WRKY54, WRKY58, WRKY62, WRKY67, WRKY70, WRKY75, XERO1, XF1, XRCC2,
XRN4, XT1, XTH15, XTH21, XTH6, XTH9, XXT4, XYP1, Y14, YKT61, YLMG1-2, YLMG2, YLS2, YLS7, YLS8, YSL5, YSL8, YUC1, YUC8, YUC9, Z-ISO, ZIF1, ZIP11, ZIP4, ZIP6,
ZIP7, ZIP9, ZPR3, ZR3, ZYP1b
